Organism: Homo sapiens
Source: miEAA, NPInter mature

microRNAs (3):
- hsa-miR-142-3p
- hsa-miR-299-3p
- hsa-miR-5590-3p

microRNA set: AP000320.6
